# GO0000137 golgi cis cisterna

Organism: Homo sapiens
Source: miEAA, miRWalk GO mature

microRNAs (8):
- hsa-miR-9-5p
- hsa-miR-1296-5p
- hsa-miR-15a-5p
- hsa-let-7f-5p
- hsa-miR-335-5p
- hsa-miR-16-5p
- hsa-miR-26b-5p
- hsa-miR-142-3p
